# developmental and epileptic encephalopathy 74

Organism: Rattus norvegicus
Source: Alliance of Genome Resources disease annotations
Evidence codes: IEA electronic annotation

A developmental and epileptic encephalopathy characterized by onset in the first months of life of refractory seizures and severe global developmental delay with hypotonia, severe motor impairment, roving eye movements, and absent language that has material basis in heterozygous mutation in the GABRG2 gene on chromosome 5q34.

Associated genes (1):
- Gabrg2 (gamma-aminobutyric acid type A receptor subunit gamma 2): implicated via orthology, IEA based on GABRG2 (Hsa)

Identifier: DOID:0112210
Synonyms: DEE74; early infantile epileptic encephalopathy 74; EIEE74
Parent terms: is a early infantile epileptic encephalopathy; is a autosomal dominant disease; is a developmental and epileptic encephalopathy
